Compounds and their targets, Probes & Drugs
Organism: Homo sapiens

PD136820: MAP (biochemical pActivity 6.16); METAP1 (covalent; biochemical pActivity 4.79)
PD217821: MAP (biochemical pActivity 6.22); FFP (biochemical pActivity 4.05)
PD124858: MAP (biochemical pActivity 6.24)
PD005365: MAP (biochemical pActivity 6.43)
PD124856: MAP (biochemical pActivity 6.6)
PD124859: MAP (biochemical pActivity 6.6)
PD004905: MAP1 (biochemical pActivity 5.47); METAP1 (biochemical pActivity 6.42); MAP (biochemical pActivity 6.75)
PD004904: MAP1 (biochemical pActivity 6.47); METAP1 (biochemical pActivity 5.54); MAP (biochemical pActivity 6.27)
Dihydronovobiocin: MAP1LC3A (biochemical pActivity 5.48); MAP1LC3B (biochemical pActivity 4.94)
LC3B recruiter 2: MAP1LC3B (biochemical pActivity 5.88)
LC3-mHTT-IN-AN1: MAP1LC3B (biochemical pActivity 6.7)
DC-LC3in-D5: MAP1LC3B (biochemical pActivity 6.78)
PD193798: MAP1LC3B (covalent)
PROTAC MEK1 Degrader-1: MAP2K1 (allosteric modulator; biochemical pActivity 7.0; cellular pActivity 7.0)
Methyl 7-azaindole-3-carboxylate: MAP2K1 (biochemical pActivity 4.41)
PD181945: MAP2K1 (biochemical pActivity 5.6)
ALDISIN: MAP2K1 (biochemical pActivity 5.6)
MS910: MAP2K1 (biochemical pActivity 6.18; cellular pActivity 6.93); MAP2K2 (biochemical pActivity 5.62; cellular pActivity 7.26)
PD134566: MAP2K1 (biochemical pActivity 6.19); RAF1 (biochemical pActivity 7.25)
PD220081: MAP2K1 (biochemical pActivity 6.27); RAF1 (biochemical pActivity 6.27); MAPK1 (biochemical pActivity 6.27)
MS928: MAP2K1 (biochemical pActivity 6.4; cellular pActivity 7.74); MAP2K2 (biochemical pActivity 5.85; cellular pActivity 8.1)
PD142527: MAP2K1 (biochemical pActivity 6.8; cellular pActivity 6.8)
PD080971: MAP2K1 (biochemical pActivity 7.03); CA2 (biochemical pActivity 5.42)
PD142529: MAP2K1 (biochemical pActivity 7.0; cellular pActivity 7.0)
PD134571: MAP2K1 (biochemical pActivity 7.33); RAF1 (biochemical pActivity 8.4)
PD085011: MAP2K1 (biochemical pActivity 7.36); RAF1 (biochemical pActivity 5.96)
G-573: MAP2K1 (biochemical pActivity 7.46; cellular pActivity 8.27)
PD082801: MAP2K1 (biochemical pActivity 7.5); CA2 (biochemical pActivity 5.89)
RO4927350: MAP2K1 (biochemical pActivity 7.64)
PD081047: MAP2K1 (biochemical pActivity 7.82); CA2 (biochemical pActivity 6.16)
PD083101: MAP2K1 (biochemical pActivity 7.85); CA2 (biochemical pActivity 5.34)
PD082795: MAP2K1 (biochemical pActivity 7.85); CA2 (biochemical pActivity 6.28); CA1 (biochemical pActivity 5.32)
PD083897: MAP2K1 (biochemical pActivity 7.92)
PD082554: MAP2K1 (biochemical pActivity 7.96)
PD080692: MAP2K1 (biochemical pActivity 8.06); CA2 (biochemical pActivity 5.3)
PD081695: MAP2K1 (biochemical pActivity 8.1)
PD083984: MAP2K1 (biochemical pActivity 8.3); IGF1R (biochemical pActivity 6.0)
PD083658: MAP2K1 (biochemical pActivity 8.52); IGF1R (biochemical pActivity 7.3)
PD083765: MAP2K1 (biochemical pActivity 8.6); IGF1R (biochemical pActivity 5.96)
PD318088: MAP2K1 (biochemical pActivity 8.85); MAP2K2 (biochemical pActivity 8.85)
